# congenital muscular dystrophy with cataracts and intellectual disability

Organism: Danio rerio
Source: Alliance of Genome Resources disease annotations
Evidence codes: IEA electronic annotation; TAS traceable author statement

A congenital muscular dystrophy characterized by onset of progressive muscle weakness in early childhood with autosomal recessive inheritance that has material basis in homozygous or compound heterozygous mutation in the INPP5K gene (607875) on chromosome 17p13.

Associated genes (2):
- inpp5ka (inositol polyphosphate-5-phosphatase Ka): implicated, TAS PMID:28190459 | implicated via orthology, IEA based on INPP5K (Hsa)
- inpp5kb (inositol polyphosphate-5-phosphatase Kb): implicated via orthology, IEA based on INPP5K (Hsa)

Identifier: DOID:0080197
Synonyms: congenital muscular dystrophy with cataracts and impaired intellectual development; MDCCAID
Parent terms: is a congenital muscular dystrophy; is a autosomal recessive disease; is a intellectual disability; is a limb-girdle muscular dystrophy; is a cataract
